# copper ion homeostasis

Organism: Sus scrofa
Source: Gene Ontology annotations
Aspect: biological process
Evidence codes: IEA electronic annotation

Any process involved in the maintenance of an internal steady state of copper ions within an organism or cell.

Genes annotated directly (1):
- COMMD1 (copper metabolism domain containing 1): involved in, IEA

Further genes annotated to more specific terms (6):
- SCO2 (synthesis of cytochrome C oxidase 2)
- CCDC22 (coiled-coil domain containing 22)
- ARF1 (ADP ribosylation factor 1)
- APP (amyloid beta precursor protein)
- COX19 (cytochrome c oxidase assembly factor COX19)
- ATP7A (ATPase copper transporting alpha)

Identifier: GO:0055070
Parent terms: is a monoatomic cation homeostasis; is a inorganic ion homeostasis
Child terms with annotated genes: intracellular copper ion homeostasis (6)
